microRNA set: GO0000922 spindle pole
Species: Mus musculus
Database: miEAA, miRWalk GO mature

microRNAs (16):
- mmu-miR-106b-5p
- mmu-miR-124-3p
- mmu-miR-141-3p
- mmu-miR-149-5p
- mmu-miR-15a-5p
- mmu-miR-17-5p
- mmu-miR-1a-3p
- mmu-miR-200b-3p
- mmu-miR-200c-3p
- mmu-miR-20a-5p
- mmu-miR-24-3p
- mmu-miR-31-5p
- mmu-miR-324-3p
- mmu-miR-340-5p
- mmu-miR-466h-5p
- mmu-miR-9-5p
